Organism: Homo sapiens
Source: DisGeNET, all sources
Class: Disease or Syndrome

Score 0.3 or more (2):
APOA5, LIPI

Score 0.1 to 0.3 (1):
LPL

Score below 0.1, mostly text-mined (8):
- APOA1 (apolipoprotein A1)
- APOB (apolipoprotein B)
- APOE (apolipoprotein E)
- LPA (lipoprotein(a))
- SLC10A2 (solute carrier family 10 member 2)
- ALB (albumin)
- APOC3 (apolipoprotein C3)
- HLP (hyperkeratosis lenticularis perstans)

Disease: Hyperlipoproteinemia Type IV
UMLS: C0020480
